# CD8+ T cell, Skin

Organism: Mus musculus
Source: CellMarker 2.0
Tissue: Skin
Condition: normal

Marker genes (8):
- Gzmb (granzyme B): experiment (PMID 32453712)
- Cxcr3 (C-X-C motif chemokine receptor 3): experiment (PMID 32453712)
- Tcf7 (transcription factor 7, T cell specific): experiment (PMID 33651880)
- Ccr7 (C-C motif chemokine receptor 7): experiment (PMID 33651880)
- Sell (selectin, lymphocyte): experiment (PMID 33651880)
- PRF4: experiment (PMID 32453712)
- NKG2D (Klrk1): experiment (PMID 32453712)
- Cd44 (CD44 antigen): experiment (PMID 32453712)

Cell Ontology: CL:0000625
Papers: A transcriptomic map of murine and human alopecia areata. JCI insight 2020 (PMID 32453712) | Single-cell analyses identify circulating anti-tumor CD8 T cells and markers for their enrichment. The Journal of experimental medicine 2021 (PMID 33651880)
